# Protruding tongue

Organism: Homo sapiens
Source: Human Phenotype Ontology gene annotations

Tongue extending beyond the alveolar ridges or teeth at rest.

Genes with this phenotype in their diseases (48):
- ADGRG1 (adhesion G protein-coupled receptor G1): Bilateral perisylvian polymicrogyria (ORPHA:98889, occasional)
- ATRX (ATRX chromatin remodeler): alpha-thalassemia/impaired intellectual development syndrome, X-linked (OMIM:301040); intellectual disability-hypotonic facies syndrome, X-linked, 1 (OMIM:309580)
- BORCS8 (BLOC-1 related complex subunit 8): neurodegeneration, infantile-onset, with optic atrophy and brain abnormalities (OMIM:620987, 1/5)
- CCDC22 (CCC complex scaffolding subunit CCDC22): Ritscher-Schinzel syndrome 2 (OMIM:300963, 2/2)
- CDCA7 (cell division cycle associated 7): ICF syndrome (ORPHA:2268, occasional)
- CLIC2 (CLIC family member 2): X-linked intellectual disability-cardiomegaly-congestive heart failure syndrome (ORPHA:324410, occasional)
- CNTNAP2 (contactin associated protein 2): cortical dysplasia-focal epilepsy syndrome (OMIM:610042, 1/43)
- COG7 (component of oligomeric golgi complex 7): COG7-congenital disorder of glycosylation (OMIM:608779)
- CSNK2A1 (casein kinase 2 alpha 1): Okur-Chung neurodevelopmental syndrome (OMIM:617062, 1/5)
- CSNK2B (casein kinase 2 beta): Poirier-Bienvenu neurodevelopmental syndrome (OMIM:618732, 1/2)
- DHX30 (DExH-box helicase 30): neurodevelopmental disorder with severe motor impairment and absent language (OMIM:617804, 1/12)
- DNM1 (dynamin 1): developmental and epileptic encephalopathy, 31B (OMIM:620352, 1/1)
- DNMT3B (DNA methyltransferase 3 beta): immunodeficiency-centromeric instability-facial anomalies syndrome 1 (OMIM:242860); ICF syndrome (ORPHA:2268, occasional)
- EHMT1 (euchromatic histone lysine methyltransferase 1): Kleefstra syndrome due to 9q34 microdeletion (ORPHA:96147, frequent); Kleefstra syndrome 1 (OMIM:610253, frequent)
- FAM20C (FAM20C golgi associated secretory pathway kinase): lethal osteosclerotic bone dysplasia (OMIM:259775)
- FBXO28 (F-box protein 28): developmental and epileptic encephalopathy 100 (OMIM:619777, 1/9)
- FTO (FTO alpha-ketoglutarate dependent dioxygenase): lethal polymalformative syndrome, Boissel type (OMIM:612938, 3/7)
- GLB1 (galactosidase beta 1): GM1 gangliosidosis type 2 (OMIM:230600, 1/1)
- GRIK2 (glutamate ionotropic receptor kainate type subunit 2): neurodevelopmental disorder with impaired language and ataxia and with or without seizures (OMIM:619580, 1/1)
- HELLS (helicase, lymphoid specific): ICF syndrome (ORPHA:2268, occasional)
- HMBS (hydroxymethylbilane synthase): ENCEPHALOPATHY, PORPHYRIA-RELATED (OMIM:620704, 1/3)
- INPP5E (inositol polyphosphate-5-phosphatase E): Joubert syndrome 1 (OMIM:213300)
- KIF7 (kinesin family member 7): acrocallosal syndrome (OMIM:200990, 2/59)
- LAMA2 (laminin subunit alpha 2): Laminin subunit alpha 2-related congenital muscular dystrophy (ORPHA:258, occasional)
- LMNB1 (lamin B1): microcephaly 26, primary, autosomal dominant (OMIM:619179, 1/7)
- MGAT2 (alpha-1,6-mannosyl-glycoprotein 2-beta-N-acetylglucosaminyltransferase): MGAT2-congenital disorder of glycosylation (OMIM:212066)
- NEU1 (neuraminidase 1): Juvenile sialidosis type 2 (ORPHA:93399, occasional); Congenital sialidosis type 2 (ORPHA:93400, very rare)
- NFIX (nuclear factor I X): Marshall-Smith syndrome (ORPHA:561, frequent)
- NRXN1 (neurexin 1): Pitt-Hopkins-like syndrome 2 (OMIM:614325)
- OCA2 (OCA2 melanosomal transmembrane protein): Angelman syndrome due to maternal 15q11q13 deletion (ORPHA:98794, frequent)
- PEX1 (peroxisomal biogenesis factor 1): peroxisome biogenesis disorder 1A (Zellweger) (OMIM:214100)
- PI4KA (phosphatidylinositol 4-kinase alpha): Bilateral perisylvian polymicrogyria (ORPHA:98889, occasional)
- PIGB (phosphatidylinositol glycan anchor biosynthesis class B): developmental and epileptic encephalopathy, 80 (OMIM:618580, 2/9)
- PTH1R (parathyroid hormone 1 receptor): Blomstrand lethal chondrodysplasia (ORPHA:50945, frequent)
- RALGAPA1 (Ral GTPase activating protein catalytic subunit alpha 1): neurodevelopmental disorder with hypotonia, neonatal respiratory insufficiency, and thermodysregulation (OMIM:618797, 1/4)
- RNU4-2 (RNA, U4 small nuclear 2): neurodevelopmental disorder with hypotonia, brain anomalies, distinctive facies, and absent language (OMIM:620851, 3/50)
- SET (SET nuclear proto-oncogene): intellectual developmental disorder, autosomal dominant 58 (OMIM:618106, 1/5)
- SLC25A24 (solute carrier family 25 member 24): Fontaine progeroid syndrome (OMIM:612289)
- SLC35C1 (solute carrier family 35 member C1): Leukocyte adhesion deficiency type II (ORPHA:99843, occasional)
- SRPX2 (sushi repeat containing protein X-linked 2): Bilateral perisylvian polymicrogyria (ORPHA:98889, occasional)
- TAF1 (TATA-box binding protein associated factor 1): X-linked dystonia-parkinsonism (ORPHA:53351, occasional)
- TRIP11 (thyroid hormone receptor interactor 11): achondrogenesis type IA (OMIM:200600, 1/1)
- UBE3A (ubiquitin protein ligase E3A): Angelman syndrome (OMIM:105830); Angelman syndrome due to maternal 15q11q13 deletion (ORPHA:98794, frequent); Angelman syndrome due to paternal uniparental disomy of chromosome 15 (ORPHA:98795, frequent); 1 more
- UHRF1 (ubiquitin like with PHD and ring finger domains 1): ICF syndrome (ORPHA:2268, occasional)
- VPS13A (vacuolar protein sorting 13 homolog A): Choreoacanthocytosis (ORPHA:2388, occasional)
- ZBTB24 (zinc finger and BTB domain containing 24): ICF syndrome (ORPHA:2268, occasional)
- ZFX (zinc finger protein X-linked): intellectual developmental disorder, X-linked, syndromic 37 (OMIM:301118, 1/18)
- ZNF699 (zinc finger protein 699): DEGCAGS syndrome (OMIM:619488, 1/13)

Identifier: HP:0010808
Synonyms: Lingual prolapse; Lingual prominence; Lingual protrusion; Prolapse of tongue; Prominent tongue; Tongue protrusion
Parent terms: is a Abnormal tongue morphology
